Gene set: VEGFR1
Species: Homo sapiens
Database: Harmonizome dataset Kinase Library Tyrosine Kinome Atlas
Set type: kinase
Association: substrate-kinase associations from high-thorughput and low-thoroughput phosphoproteomics data
Measurement: protein expression by mass spectrometry

Genes (100):
- LRBA (LPS responsive beige-like anchor protein)
- CEP43 (centrosomal protein 43)
- NDUFS6 (NADH:ubiquinone oxidoreductase subunit S6)
- SEC14L3 (SEC14 like lipid binding 3)
- SEC14L2 (SEC14 like lipid binding 2)
- PDCD5 (programmed cell death 5)
- MRPS27 (mitochondrial ribosomal protein S27)
- KCTD12 (potassium channel tetramerization domain containing 12)
- RAC1 (Rac family small GTPase 1)
- ALOX5 (arachidonate 5-lipoxygenase)
- MCC (MCC regulator of Wnt signaling pathway)
- ARHGAP30 (Rho GTPase activating protein 30)
- PM20D2 (peptidase M20 domain containing 2)
- SH2D1B (SH2 domain containing 1B)
- TRAF3IP2 (TRAF3 interacting protein 2)
- LURAP1L (leucine rich adaptor protein 1 like)
- CBFB (core-binding factor subunit beta)
- EIF1 (eukaryotic translation initiation factor 1)
- EIF1B (eukaryotic translation initiation factor 1B)
- RCN2 (reticulocalbin 2)
- THADA (THADA armadillo repeat containing)
- TGOLN2 (trans-golgi network protein 2)
- SPRY4 (sprouty RTK signaling antagonist 4)
- TLK1 (tousled like kinase 1)
- EIF3I (eukaryotic translation initiation factor 3 subunit I)
- CHRNB1 (cholinergic receptor nicotinic beta 1 subunit)
- PTPN7 (protein tyrosine phosphatase non-receptor type 7)
- CASQ2 (calsequestrin 2)
- PTPRA (protein tyrosine phosphatase receptor type A)
- ARHGEF40 (Rho guanine nucleotide exchange factor 40)
- TLK2 (tousled like kinase 2)
- PELP1 (proline, glutamate and leucine rich protein 1)
- EML4 (EMAP like 4)
- DDIAS (DNA damage induced apoptosis suppressor)
- PPP2CA (protein phosphatase 2 catalytic subunit alpha)
- ZNF326 (zinc finger protein 326)
- SHROOM1 (shroom family member 1)
- IRS4 (insulin receptor substrate 4)
- CD82 (CD82 molecule)
- FGFR2 (fibroblast growth factor receptor 2)
- GPATCH11 (G-patch domain containing 11)
- PSMB4 (proteasome 20S subunit beta 4)
- NIPSNAP1 (nipsnap homolog 1)
- ITGB2 (integrin subunit beta 2)
- HBS1L (HBS1 like translational GTPase)
- CHAF1B (chromatin assembly factor 1 subunit B)
- ABCC2 (ATP binding cassette subfamily C member 2)
- NAALADL2 (N-acetylated alpha-linked acidic dipeptidase like 2)
- GTF2F2 (general transcription factor IIF subunit 2)
- THRB (thyroid hormone receptor beta)
- TIGIT (T cell immunoreceptor with Ig and ITIM domains)
- USP31 (ubiquitin specific peptidase 31)
- HTATSF1 (HIV-1 Tat specific factor 1)
- BYSL (bystin like)
- TPRN (taperin)
- PTPRE (protein tyrosine phosphatase receptor type E)
- GUCY1B1 (guanylate cyclase 1 soluble subunit beta 1)
- CEP68 (centrosomal protein 68)
- MAK (male germ cell associated kinase)
- ZSCAN25 (zinc finger and SCAN domain containing 25)
- PDS5B (PDS5 cohesin associated factor B)
- DENND1A (DENN domain containing 1A)
- RNF2 (ring finger protein 2)
- TRPC6 (transient receptor potential cation channel subfamily C member 6)
- DYNC1LI1 (dynein cytoplasmic 1 light intermediate chain 1)
- AKAP9 (A-kinase anchoring protein 9)
- STEAP1 (STEAP family member 1)
- CLDN1 (claudin 1)
- TRIOBP (TRIO and F-actin binding protein)
- C5orf15 (chromosome 5 open reading frame 15)
- PPP2R5E (protein phosphatase 2 regulatory subunit B'epsilon)
- FKBP5 (FKBP prolyl isomerase 5)
- NDUFB7 (NADH:ubiquinone oxidoreductase subunit B7)
- BST2 (bone marrow stromal cell antigen 2)
- SLC4A2 (solute carrier family 4 member 2)
- SYNCRIP (synaptotagmin binding cytoplasmic RNA interacting protein)
- COPS8 (COP9 signalosome subunit 8)
- ARG1 (arginase 1)
- TFIP11 (tuftelin interacting protein 11)
- FCHO1 (FCH and mu domain containing endocytic adaptor 1)
- PARD6B (par-6 family cell polarity regulator beta)
- SLITRK6 (SLIT and NTRK like family member 6)
- DLG2 (discs large MAGUK scaffold protein 2)
- HDAC3 (histone deacetylase 3)
- ESYT2 (extended synaptotagmin 2)
- KCNJ2 (potassium inwardly rectifying channel subfamily J member 2)
- HYAL2 (hyaluronidase 2)
- THEMIS2 (thymocyte selection associated family member 2)
- CNOT2 (CCR4-NOT transcription complex subunit 2)
- CADM1 (cell adhesion molecule 1)
- AGPS (alkylglycerone phosphate synthase)
- PRRC2B (proline rich coiled-coil 2B)
- MRPS12 (mitochondrial ribosomal protein S12)
- MCAM (melanoma cell adhesion molecule)
- CORO1C (coronin 1C)
- MYO7B (myosin VIIB)
- DGAT1 (diacylglycerol O-acyltransferase 1)
- EPM2AIP1 (EPM2A interacting protein 1)
- PRDX2 (peroxiredoxin 2)
- DYNC1LI2 (dynein cytoplasmic 1 light intermediate chain 2)
